Set: TG(16:1(9Z)/24:0/20:2n6)
Species: Homo sapiens
Database: Harmonizome dataset HMDB Metabolites of Enzymes
Link: http://www.hmdb.ca/metabolites/HMDB48554
Set type: metabolite
Association: protein-metabolite associations by manual literature curation
Measurement: association by literature curation

Genes (34):
APOA1, APOA4, APOA5, APOB, APOC3, APOE, CD36, CEL, CES1, CETP, CPT1A, CPT1B, CPT2, DGAT1, DGAT2, LIPA, LIPC, LIPE, LIPF, LIPG, LPL, MGLL, MOGAT1, MOGAT2, MOGAT3,
MTTP, P4HB, PLB1, PNLIP, PNLIPRP1, PNLIPRP2, PNPLA3, PNPLA4, SLC27A1
